PD134713
Homo sapiens, Probes & Drugs

Targets (5):
- PIK3CA (phosphatidylinositol-4,5-bisphosphate 3-kinase catalytic subunit alpha): biochemical pActivity 7.46
- PIK3CB (phosphatidylinositol-4,5-bisphosphate 3-kinase catalytic subunit beta): biochemical pActivity 7.46
- PIK3CD (phosphatidylinositol-4,5-bisphosphate 3-kinase catalytic subunit delta): biochemical pActivity 9.0
- PIK3CG (phosphatidylinositol-4,5-bisphosphate 3-kinase catalytic subunit gamma): biochemical pActivity 7.01
- PIK3R1 (phosphoinositide-3-kinase regulatory subunit 1): biochemical pActivity 9.0
